# TFR2-related hemochromatosis

Organism: Homo sapiens
Source: Orphanet rare diseases and associated genes

A form of rare hemochromatosis (HC) characterized by excessive tissue iron deposition of genetic origin and presenting with liver disease, hypogonadism, arthritis, diabetes and skin pigmentation.

Associated genes (1):
- TFR2 (transferrin receptor 2): disease-causing germline mutation(s) (loss of function), PMID:26029709

Identifier: ORPHA:225123
Parent terms: is a Non-HFE-related hemochromatosis
